protein arginylation
Candidozyma auris, Gene Ontology annotations

The conjugation of arginine to the N-terminal aspartate or glutamate of a protein; required for the degradation of the protein via the ubiquitin pathway.

Identifier: GO:0016598
Synonyms: protein amino acid arginylation
Parent terms: is a protein modification process; part of ubiquitin-dependent protein catabolic process
Aspect: biological process
Evidence codes: IEA electronic annotation

Genes annotated directly (1):
- CJI97_000143: acts upstream of or within, IEA
